GOBP_MRNA_SPLICE_SITE_RECOGNITION
Homo sapiens, MSigDB 2026.2.Hs, GO biological process

mRNA splice site recognition

Exact source: GO:0006376

Members (32):
- CELF1 (CUGBP Elav-like family member 1)
- CELF2 (CUGBP Elav-like family member 2)
- CELF3 (CUGBP Elav-like family member 3)
- CELF4 (CUGBP Elav-like family member 4)
- CELF5 (CUGBP Elav-like family member 5)
- CELF6 (CUGBP Elav-like family member 6)
- ISY1 (ISY1 spliceosome associated protein)
- KHDC4 (KH domain containing 4, pre-mRNA splicing factor)
- LUC7L (LUC7 like)
- LUC7L2 (LUC7 like 2, pre-mRNA splicing factor)
- LUC7L3 (LUC7 like 3 pre-mRNA splicing factor)
- NOL3 (nucleolar protein 3)
- PRPF39 (pre-mRNA processing factor 39)
- PSIP1 (PC4 and SRSF1 interacting protein 1)
- PUF60 (poly(U) binding splicing factor 60)
- SETX (senataxin)
- SF1 (splicing factor 1)
- SF3A1 (splicing factor 3a subunit 1)
- SF3A2 (splicing factor 3a subunit 2)
- SF3A3 (splicing factor 3a subunit 3)
- SFSWAP (splicing factor SWAP)
- SLU7 (spliceosome associated SLU7)
- SNRPC (small nuclear ribonucleoprotein polypeptide C)
- SRSF1 (serine and arginine rich splicing factor 1)
- SRSF10 (serine and arginine rich splicing factor 10)
- SRSF12 (serine and arginine rich splicing factor 12)
- SRSF5 (serine and arginine rich splicing factor 5)
- SRSF6 (serine and arginine rich splicing factor 6)
- SRSF9 (serine and arginine rich splicing factor 9)
- TAF12-DT (TAF12 divergent transcript)
- WEE2-AS1 (WEE2 antisense RNA 1)
- YTHDC1 (YTH N6-methyladenosine RNA binding protein C1)
